Organism: Homo sapiens
Source: miEAA, miRBase Seed family mature

microRNAs (3):
hsa-miR-199a-3p, hsa-miR-199b-3p, hsa-miR-3129-5p

microRNA set: CAGUAGU
